GO term: photoprotection
Species: Arabidopsis thaliana
Database: Gene Ontology annotations
Description: Protection mechanism used by plants and cyanobacteria under conditions of excess energy absorption as a consequence of the light reactions of photosynthesis.
Identifier: GO:0010117
Parent terms: is a response to light stimulus
Aspect: biological process
Evidence codes: IBA biological aspect of ancestor; IDA direct assay; IGI genetic interaction; IMP mutant phenotype

Genes annotated directly (13):
- AT2G35490 (Plastid-lipid associated protein PAP / fibrillin family protein): acts upstream of or within, IMP PMID:35404409 | involved in, IBA
- AT4G22240 (Plastid-lipid associated protein PAP / fibrillin family protein): acts upstream of or within, IGI with FIB PMID:35404409 | involved in, IBA
- BBX21 (salt tolerance homolog2): acts upstream of or within, IMP PMID:29555784
- CHL (chloroplastic lipocalin): acts upstream of or within, IDA PMID:29233855
- CRY1 (cryptochrome 1): involved in, IMP PMID:22786870
- ELIP1 (Chlorophyll A-B binding family protein): involved in, IMP PMID:12676998
- ELIP2 (Chlorophyll A-B binding family protein): involved in, IMP PMID:12676998
- EMB2016 (embryo defective 2016): involved in, IMP PMID:36460653
- FIB (fibrillin): acts upstream of or within, IGI with AT4G22240 PMID:35404409 | involved in, IBA
- MGT10 (magnesium (Mg) transporter 10): acts upstream of or within, IMP PMID:28989088
- PGR5 (proton gradient regulation 5): acts upstream of or within, IMP PMID:22822205
- STZ (salt tolerance zinc finger): acts upstream of or within, IMP PMID:18156220
- TAAC (thylakoid ATP/ADP carrier): acts upstream of or within, IMP PMID:20357135
